protein import into the intermembrane space via the disulfide relay system
Danio rerio, Gene Ontology annotations

The import of small cysteine-containing proteins from the cytosol across the outer mitochondrial membrane via the TOM complex driven by oxidative folding.

Identifier: GO:0160203
Synonyms: MIA pathway; mitochondrial disulfide relay system; mitochondrial intermembrane space assembly pathway
Parent terms: is a protein import into mitochondrial intermembrane space
Aspect: biological process
Evidence codes: IBA biological aspect of ancestor; ISS sequence or structural similarity

Genes annotated directly (2):
- aifm1 (apoptosis inducing factor mitochondria associated 1): involved in, IBA
- chchd4a (coiled-coil-helix-coiled-coil-helix domain containing 4a): involved in, ISS
